# EIF2AK2 (eukaryotic translation initiation factor 2 alpha kinase 2)

Organism: Homo sapiens
Source: KEA3, NetworKIN library
Content: substrates predicted by NetworKIN

Predicted substrates (69):
- DNAJB6 (DnaJ heat shock protein family (Hsp40) member B6)
- DDIT3 (DNA damage inducible transcript 3)
- MAP3K7 (mitogen-activated protein kinase kinase kinase 7)
- HSPA4 (heat shock protein family A (Hsp70) member 4)
- GLB1 (galactosidase beta 1)
- ILF2 (interleukin enhancer binding factor 2)
- PPP1R15A (protein phosphatase 1 regulatory subunit 15A)
- CASP7 (caspase 7)
- METAP2 (methionyl aminopeptidase 2)
- GCN1 (GCN1 activator of EIF2AK4)
- CASP3 (caspase 3)
- NCK1 (NCK adaptor protein 1)
- CHAF1A (chromatin assembly factor 1 subunit A)
- HSPA5 (heat shock protein family A (Hsp70) member 5)
- DICER1 (dicer 1, ribonuclease III)
- E2F1 (E2F transcription factor 1)
- EIF2S1 (eukaryotic translation initiation factor 2 subunit alpha)
- BECN1 (beclin 1)
- NCOA6 (nuclear receptor coactivator 6)
- CEMIP2 (cell migration inducing hyaluronidase 2)
- JAK1 (Janus kinase 1)
- EIF2S2 (eukaryotic translation initiation factor 2 subunit beta)
- TYK2 (tyrosine kinase 2)
- NPM1 (nucleophosmin 1)
- PPP1CC (protein phosphatase 1 catalytic subunit gamma)
- TBCE (tubulin folding cofactor E)
- ATF4 (activating transcription factor 4)
- PRKRA (protein activator of interferon induced protein kinase EIF2AK2)
- IFIT3 (interferon induced protein with tetratricopeptide repeats 3)
- HSP90B1 (heat shock protein 90 beta family member 1)
- EIF2AK1 (eukaryotic translation initiation factor 2 alpha kinase 1)
- EIF4EBP1 (eukaryotic translation initiation factor 4E binding protein 1)
- TP53 (tumor protein p53)
- STAT1 (signal transducer and activator of transcription 1)
- PDGFRB (platelet derived growth factor receptor beta)
- STAT3 (signal transducer and activator of transcription 3)
- CD4 (CD4 molecule)
- IFIH1 (interferon induced with helicase C domain 1)
- FADD (Fas associated via death domain)
- TARBP2 (TARBP2 subunit of RISC loading complex)
- NFKBIB (NFKB inhibitor beta)
- TLR4 (toll like receptor 4)
- EIF2AK2 (eukaryotic translation initiation factor 2 alpha kinase 2)
- IKBKB (inhibitor of nuclear factor kappa B kinase subunit beta)
- HSP90AA1 (heat shock protein 90 alpha family class A member 1)
- IRF3 (interferon regulatory factor 3)
- PPP2R5A (protein phosphatase 2 regulatory subunit B'alpha)
- IFNAR1 (interferon alpha and beta receptor subunit 1)
- PTGES3 (prostaglandin E synthase 3)
- IFNB1 (interferon beta 1)
- FANCC (FA complementation group C)
- ADAR (adenosine deaminase RNA specific)
- CELF1 (CUGBP Elav-like family member 1)
- MTOR (mechanistic target of rapamycin kinase)
- CASP4 (caspase 4)
- TOP3A (DNA topoisomerase III alpha)
- CASP8 (caspase 8)
- FANCG (FA complementation group G)
- REL (REL proto-oncogene, NF-kB subunit)
- MAVS (mitochondrial antiviral signaling protein)
- IRS1 (insulin receptor substrate 1)
- CHUK (component of inhibitor of nuclear factor kappa B kinase complex)
- EIF2S3 (eukaryotic translation initiation factor 2 subunit gamma)
- MAP3K5 (mitogen-activated protein kinase kinase kinase 5)
- FANCA (FA complementation group A)
- SGTB (small glutamine rich tetratricopeptide repeat co-chaperone beta)
- P4HB (prolyl 4-hydroxylase subunit beta)
- NFKBIA (NFKB inhibitor alpha)
- TAB2 (TGF-beta activated kinase 1 (MAP3K7) binding protein 2)
